Organism: Mus musculus
Source: MSigDB 2026.2.Mm, Mammalian Phenotype Ontology

Members (98):
- Usp1 (ubiquitin specific peptidase 1)
- Ewsr1 (Ewing sarcoma breakpoint region 1)
- Ddr2 (discoidin domain receptor family, member 2)
- Acox1 (acyl-Coenzyme A oxidase 1, palmitoyl)
- Rnf216 (ring finger protein 216)
- Dynlt2b (dynein light chain Tctex-type 2B)
- Sgpl1 (sphingosine phosphate lyase 1)
- Cfap58 (cilia and flagella associated protein 58)
- Kpna6 (karyopherin subunit alpha 6)
- Sox8 (SRY (sex determining region Y)-box 8)
- Katnal1 (katanin p60 subunit A-like 1)
- Atm (ataxia telangiectasia mutated)
- Acvr2a (activin receptor IIA)
- Spag4 (sperm associated antigen 4)
- Prdm9 (PR domain containing 9)
- Cib4 (calcium and integrin binding family member 4)
- Fsip1 (fibrous sheath-interacting protein 1)
- Sgo2a (shugoshin 2A)
- Pld6 (phospholipase D family member 6)
- Fshr (follicle stimulating hormone receptor)
- Dhh (desert hedgehog)
- Slc19a2 (solute carrier family 19 (thiamine transporter), member 2)
- Agbl5 (ATP/GTP binding protein-like 5)
- Terc (telomerase RNA component)
- Dnaja1 (DnaJ heat shock protein family (Hsp40) member A1)
- Fbxo24 (F-box protein 24)
- Cadm1 (cell adhesion molecule 1)
- Amph (amphiphysin)
- Vrk1 (vaccinia related kinase 1)
- Mkrn2 (makorin, ring finger protein, 2)
- Sppl2c (signal peptide peptidase 2C)
- Sox30 (SRY (sex determining region Y)-box 30)
- Brme1 (break repair meiotic recombinase recruitment factor 1)
- Spdya (speedy/RINGO cell cycle regulator family, member A)
- Atf7ip2 (activating transcription factor 7 interacting protein 2)
- Spata20 (spermatogenesis associated 20)
- Tdrd12 (tudor domain containing 12)
- Map2 (microtubule-associated protein 2)
- Ddias (DNA damage-induced apoptosis suppressor)
- Dmrtc2 (doublesex and mab-3 related transcription factor like family C2)
- Hspa4 (heat shock protein family A (Hsp70) member 4)
- Sec23ip (Sec23 interacting protein)
- Lhb (luteinizing hormone beta)
- Styx (serine/threonine/tyrosine interaction protein)
- Agpat1 (1-acylglycerol-3-phosphate O-acyltransferase 1)
- Fshb (follicle stimulating hormone beta)
- Ip6k1 (inositol hexaphosphate kinase 1)
- Ythdc2 (YTH domain containing 2)
- Cep63 (centrosomal protein 63)
- Katnb1 (katanin p80 (WD40-containing) subunit B 1)
- 1700052I22Rik (RIKEN cDNA 1700052I22 gene)
- Cyp19a1 (cytochrome P450, family 19, subfamily a, polypeptide 1)
- Adad2 (adenosine deaminase domain containing 2)
- Eif2s3y (eukaryotic translation initiation factor 2, subunit 3, structural gene Y-linked)
- Insl3 (insulin-like 3)
- Cntd1 (cyclin N-terminal domain containing 1)
- Drc7 (dynein regulatory complex subunit 7)
- Poc1b (POC1 centriolar protein B)
- Tasp1 (taspase, threonine aspartase 1)
- Kcng4 (potassium voltage-gated channel, subfamily G, member 4)
- Rbmxl2 (RNA binding motif protein, X-linked-like 2)
- Cnot7 (CCR4-NOT transcription complex, subunit 7)
- Ghr (growth hormone receptor)
- Npepps (aminopeptidase puromycin sensitive)
- Hspbp1 (HSPA (heat shock 70kDa) binding protein, cytoplasmic cochaperone 1)
- Gmnc (geminin coiled-coil domain containing)
- Psma8 (proteasome subunit alpha 8)
- Pth2 (parathyroid hormone 2)
- Dnaaf3 (dynein, axonemal assembly factor 3)
- Mycbpap (MYCBP associated protein)
- Btbd18 (BTB domain containing 18)
- Zmym3 (zinc finger, MYM-type 3)
- Gtf2a1 (general transcription factor II A, 1)
- Bscl2 (BSCL2 lipid droplet biogenesis associated, seipin)
- Mcph1 (microcephaly, primary autosomal recessive 1)
- Mov10l1 (Mov10 like RISC complex RNA helicase 1)
- Ppp1cc (protein phosphatase 1 catalytic subunit gamma)
- Kdm3a (lysine (K)-specific demethylase 3A)
- Wfdc15a (WAP four-disulfide core domain 15A)
- Kiss1r (KISS1 receptor)
- Zc3hc1 (zinc finger, C3HC type 1)
- H3f4 (H3.4 histone, cluster member)
- Rfx2 (regulatory factor X, 2 (influences HLA class II expression))
- Lipe (lipase E, hormone sensitive type)
- Orai1 (ORAI calcium release-activated calcium modulator 1)
- Sirt1 (sirtuin 1)
- Lama2 (laminin, alpha 2)
- Brdt (bromodomain, testis-specific)
- Tsc22d3 (TSC22 domain family, member 3)
- Sbf1 (SET binding factor 1)
- Spata22 (spermatogenesis associated 22)
- Ssh2 (slingshot protein phosphatase 2)
- Camk4 (calcium/calmodulin-dependent protein kinase IV)
- Ggnbp2 (gametogenetin binding protein 2)
- Tbpl1 (TATA box binding protein-like 1)
- Spo11 (SPO11 initiator of meiotic double stranded breaks)
- Kctd19 (potassium channel tetramerisation domain containing 19)
- Ranbp9 (RAN binding protein 9)

Gene set: MP_DECREASED_SPERMATID_NUMBER
reduced numbers of spermatids
Exact source: MP:0014633
